Organism: Homo sapiens
Source: miEAA, miRPathDB GO Biological process mature

microRNAs (2):
hsa-miR-29a-3p, hsa-miR-146a-5p

microRNA set: negative regulation of cytokine biosynthetic process
